# neurocranial trabecula

Organism: Danio rerio
Source: ZFIN single-gene phenotypes, by affected structure or process
Aspect: zebrafish anatomy

Genes whose perturbation gives this phenotype (45):
- gpc4 (glypican 4): (increased distance neurocranial trabecula) gpc4<m818/m818> ZDB-PUB-090929-7
- prdm5 (PR domain containing 5): (shortened) prdm5<hi61Tg/hi61Tg> ZDB-PUB-121120-12
- macc1 (MET transcriptional regulator MACC1): (decreased size) WT + MO1-macc1 ZDB-PUB-130416-20; (decreased size) WT + MO2-macc1 ZDB-PUB-130416-20
- col11a2 (collagen, type XI, alpha 2): (decreased size) WT + MO1-col11a2 ZDB-PUB-090731-13; (malformed) WT + MO1-col11a2 ZDB-PUB-090731-13
- frzb (frizzled related protein): (decreased size) zf393Tg + MO3-frzb ZDB-PUB-130710-93; (chondrocyte morphology) WT + MO3-frzb ZDB-PUB-130710-93; (chondrocyte disorganized) WT + MO3-frzb ZDB-PUB-130710-93; 2 more
- prdm16 (PR domain containing 16): (shortened) WT + MO2-prdm16 ZDB-PUB-121120-12
- alx1 (ALX homeobox 1): (absent) WT + MO1-alx1 ZDB-PUB-121019-16; (decreased size) WT + MO1-alx1 ZDB-PUB-121019-16
- ndnf (neuron-derived neurotrophic factor): (fused with neurocranial trabecula) WT + MO2-ndnf ZDB-PUB-130416-20; (fused with neurocranial trabecula) WT + MO1-ndnf ZDB-PUB-130416-20
- sox9b (SRY-box transcription factor 9b): (decreased size) WT + MO2-sox9b + MO3-sox9b ZDB-PUB-050209-1
- boc (BOC cell adhesion associated, oncogene regulated): (malformed) boc<ty54z/ty54z> ZDB-PUB-101201-47
- wnt3a (wingless-type MMTV integration site family, member 3A): (aplastic) TU + MO1-wnt3a ZDB-PUB-160601-3
- adarb1a (adenosine deaminase RNA specific B1a): (decreased size) WT + MO2-adarb1a ZDB-PUB-140514-8; (decreased size) WT + MO1-adarb1a ZDB-PUB-140514-8; (decreased size) WT + MO1-adarb1a + MO4-tp53 ZDB-PUB-140514-8
- fosab (Fos proto-oncogene, AP-1 transcription factor subunit b): (decreased size) WT + MO2-fosab ZDB-PUB-230904-62
- spns2 (SPNS lysolipid transporter 2, sphingosine-1-phosphate): (hypoplastic) spns2<b1110/b1110> ZDB-PUB-120106-5
- gnptab (N-acetylglucosamine-1-phosphate transferase subunits alpha and beta): (collagen type II trimer increased amount) y1Tg + MO2-gnptab ZDB-PUB-111117-4
- fgf20b (fibroblast growth factor 20b): (decreased size) WT + MO2-fgf20b ZDB-PUB-110609-14; (decreased size) WT + MO1-fgf20b ZDB-PUB-110609-14
- tshz2 (teashirt zinc finger homeobox 2): (fused with neurocranial trabecula) WT + MO1-tshz2 ZDB-PUB-130416-20; (fused with neurocranial trabecula) WT + MO2-tshz2 ZDB-PUB-130416-20
- prdm1a (PR domain containing 1a, with ZNF domain): (shortened) prdm1a<m805/m805> ZDB-PUB-121120-12; (shortened) WT + MO2-prdm1a ZDB-PUB-121120-12
- pcdh19 (protocadherin 19): (fused with neurocranial trabecula) WT + MO2-pcdh19 ZDB-PUB-130416-20
- polr1a (RNA polymerase I subunit A): (decreased distribution) polr1a<hi3639Tg/hi3639Tg> ZDB-PUB-180512-7; (morphology) polr1a<hi3639Tg/hi3639Tg> ZDB-PUB-180512-7
- kmt2d (lysine methyltransferase 2D): (truncated) AB/TL + MO2-kmt2d + MO3-kmt2d ZDB-PUB-150515-6
- arl6ip1 (ARL6 interacting reticulophagy regulator 1): (decreased size) AB + MO1-arl6ip1 + MO4-tp53 ZDB-PUB-120326-14; (decreased size) AB + MO1-arl6ip1 ZDB-PUB-120326-14
- disc1 (DISC1 scaffold protein): (decreased size) WT + MO1-disc1 ZDB-PUB-081114-9
- esf1 (ESF1 nucleolar pre-rRNA processing protein): (malformed) esf1<ouc5/ouc5> (TU) ZDB-PUB-180804-5; (malformed) esf1<ouc3/ouc3> (TU) ZDB-PUB-180804-5; (malformed) esf1<ouc4/ouc4> (TU) ZDB-PUB-180804-5
- colec11 (collectin subfamily member 11): (decreased length) WT + MO1-colec11 + MO2-colec11 ZDB-PUB-110131-7
- kat2a (lysine acetyltransferase 2A): (deformed) kat2a<co1007/co1007> (AB) ZDB-PUB-181115-3
- zic2a (zic family member 2 (odd-paired homolog, Drosophila), a): (shortened) WT + MO3-zic2a ZDB-PUB-130610-54
- s1pr2 (sphingosine-1-phosphate receptor 2): (hypoplastic) s1pr2<m93/m93> ZDB-PUB-120106-5
- fzd7a (frizzled class receptor 7a): (decreased size) WT + MO2-fzd7a ZDB-PUB-130710-93; (chondrocyte disorganized) WT + MO2-fzd7a ZDB-PUB-130710-93; (chondrocyte morphology) WT + MO2-fzd7a ZDB-PUB-130710-93; 2 more
- gata3 (GATA binding protein 3): (embryonic neurocranium morphogenesis decreased process quality) gata3<au42/au42> ZDB-PUB-210526-10; (chondrocyte disorganized) AB + MO1-gata3 ZDB-PUB-130708-31; (malformed) AB + MO1-gata3 ZDB-PUB-130708-31; 2 more
- faf1 (Fas associated factor 1): (decreased length) WT + MO1-faf1 ZDB-PUB-110214-3; (decreased length) WT + MO2-faf1 ZDB-PUB-110214-3
- chn: (decreased size) chn<b146> (AB) ZDB-PUB-961014-987
- unm_tx224: (kinked) unm_tx224<tx224/tx224> ZDB-PUB-970210-30
- gad1b (glutamate decarboxylase 1b): (decreased length) WIK + MO1-gad1b ZDB-PUB-180913-8
- crispld2 (cysteine rich secretory protein LCCL domain containing 2): (malformed) WT + MO1-crispld2 ZDB-PUB-120815-13; (malformed) WT + MO2-crispld2 ZDB-PUB-120815-13; (decreased size) WT + MO3-crispld2 ZDB-PUB-120815-13; 1 more
- kat2b (lysine acetyltransferase 2B): (deformed) kat2b<co1008/co1008> (AB) ZDB-PUB-181115-3
- hmgcrb (3-hydroxy-3-methylglutaryl-CoA reductase b): (shortened) hmgcrb<s617/+> ZDB-PUB-160805-4; (shortened) hmgcrb<s617/s617> ZDB-PUB-160805-4; (decreased size) hmgcrb<s617/s617> ZDB-PUB-160805-4
- rnf2 (ring finger protein 2): (chondrocyte undifferentiated) rnf2<ibl31/ibl31> ZDB-PUB-130927-13; (chondrocyte undifferentiated) rnf2<ibl30/ibl30> ZDB-PUB-130927-13
- sox9a (SRY-box transcription factor 9a): (aplastic) sox9a<hi1134Tg> ZDB-PUB-050209-1
- loxl3b (lysyl oxidase like 3b): (decreased size) WT + MO1-loxl3b ZDB-PUB-110124-1
- wnt9a (wingless-type MMTV integration site family, member 9A): (chondrocyte disorganized) TU + MO1-wnt9a ZDB-PUB-101201-5; (proximal region decreased length) zf220Tg + MO1-wnt9a (TU) ZDB-PUB-101201-5; (proximal region decreased length) TU + MO1-wnt9a ZDB-PUB-101201-5; 2 more
- mecom (MDS1 and EVI1 complex locus): (shortened) WT + MO2-mecom ZDB-PUB-121120-12
- elf3 (E74 like ETS transcription factor 3): (absence of anatomical entity) AB + MO2-elf3 ZDB-PUB-221118-3; (absence of anatomical entity) AB + MO1-elf3 ZDB-PUB-221118-3
- pappa2 (pappalysin 2): (decreased size) WT + MO3-pappa2 + MO4-tp53 ZDB-PUB-140923-23; (decreased size) WT + MO1-pappa2 + MO4-tp53 ZDB-PUB-140923-23; (absent) WT + MO3-pappa2 + MO4-tp53 ZDB-PUB-140923-23; 3 more
- gria2a (glutamate ionotropic receptor AMPA type subunit 2a): (decreased size) WT + MO1-gria2a ZDB-PUB-140514-8; (decreased size) WT + MO1-gria2a + MO4-tp53 ZDB-PUB-140514-8

Further genes annotated to more specific terms (37):
hdac4, pknox1.1, cyp26b1, taf5, foxd3, pdgfaa, disp1, ids, taf1, tasp1, ham, ostn, dlx2a, chsy1, nansa, dmrt2b, dvl2, foxh1, dlx1a, tfap2a, ttc8, noc, cygb1, nucleolin, smad5,
rptor, gli1, tgfb2, fgf10a, leo1, mir140, dzip1, gli2a, ift80, atg7, pax9, ipo8

Identifier: ZFA:0001321
Synonyms: neurocranial trabeculae; trabecula; trabecular cartilage
Parent terms: is a chondrocranium cartilage; part of olfactory region; part of neurocranium
Child terms with annotated genes: trabecula cranii (37); trabecula communis (10)
